ZNF12 (zinc finger protein 12)
Homo sapiens, ChEA3 tissue library, all tissues

Content: genes co-expressed with the factor in samples of this tissue

Co-expressed genes (300):
BNIP3P26, RP3-336K20__B.2, PHKA1P1, LARP1P1, PLEKHA3P1, CALR4P, RPL31P47, N4BP2, RP11-95J11.1, SP7, SKIC3, KRT19P2, THADA, H2BC8, LGALS17A, ZNF572, KNOP1P2, DPRXP4, NEIL1, PDS5B, RNMT, TMEM263, RP11-686D22.3, RP11-481N16.1, PABPC1P3,
RP11-74D7.1, WASHC4, OR4F17, ZNF271P, SLC5A3, ZNF417, USP34, LRRCC1, PARP16, WTAP, HAPSTR1, EEA1, H1-12P, ZNF826P, PPIHP1, MLPH, AC005307.3, UBE4A, RP11-589F5.4, PGM3, ADNP2, EFCAB7, PPIP5K2, KIAA0232, MORF4L1,
SF3B1, MARCHF7, NUFIP2, POGZ, MAP3K2, ITCH, BRCA1, UBTD2, XCL1, RPL13P, SNX14, MTNAP1, TAF13P2, JMJD1C, WDSUB1, SMARCAD1, YES1, OR10AE1P, ZNF354C, SRP54, RP11-306K13.1, ZNF621, RP3-355L5.3, USP47, RP11-241F15.10,
TMTC3, RP11-585F1.6, ZNF701, DIS3, QSER1, GAPVD1, RPS12P20, ZNF451, ZNF24, ARMCX2, ODR4, CDH6, RP11-109L13.1, PPP4R3A, ZNF528, ZNF252P, FRS2, CCNT2, OR51I2, NPAP1, MKLN1, RANBP2, ETV6, FAR1, FIRRM,
KMT2C, SUMO2P14, ARL5B, WAPL, POLK, RLIM, ORC3, KLHL27, DNAJC24, SRSF10P1, MIB1, AC010150.1, GOLGA4, ZBTB37, CENPUP2, RP11-1017G21.3, CEP162, MTREX, ZNF551, IL12RB2, BBX, GOLGB1, ZNF304, CLHC1, LONP2,
PHACTR2, TASOR, TMEM39A, RPL9P30, ZNF460, FANCB, KAT6B, ZNF224, TMEM170A, THUMPD1, TMEM117, CSNK1A1, NHSL1, TAOK1, RBM39, TNKS2, CCNT1, RP4-718P11.1, MDH1B, RP11-123N4.4, TPR, MMS22L, SAMD8, MIER1, ZBTB43,
VPS36, CNOT4, QRSL1P3, ZMYM2, RB1CC1, RMP64, BLTP1, GTF3C4, WDR33, LCOR, NOL10, LCA5, SMAD5, ZNF426, ACSM6, ARF6, MPHOSPH9, PCF11, PALS2, DCP2, RP11-488L18.4, ARID2, PAXBP1, ZNF195, CEP95,
SREK1, CASK, MED13, XCL2, TGFBR1, LBHD1, TUBA5P, RC3H2, GXYLT1, PHIP, WRN, ZNF770, CEP350, PDS5A, ZCCHC2, CTD-2311M21.2, NCKAP1, BRD2, SNX13, ZNF805, ZNF613, KTN1, ZNF175, PPP6R3, TXNL1,
PPFIA1, BCLAF1, ZNF43, LRP6, SP3, KNTC1, NHS, XXBAC-B562F10.11, COPB1, OSBPL2, ARHGAP5, ZNF658, PANK3, RP11-995C19.2, TMEM33, XBP1P1, CMTR2, TRERF1, C3orf49, GPRASP3, C2CD5, AQR, GPHRA, SEC24A, SLC44A1,
ERCC6L, BRCC3, RP4-738P11.3, DAB1, FNIP1, RP1-128M12.3, PLAGL1, PAX4, SCAF8, RP11-30B1.1, VWDE, SLFN12, MTMR2, ZDHHC2, PRPF40A, FBXO45, RICTOR, BLM, EPM2AIP1, SLIT2, MMS19, RP11-611O2.3, SRSF10, CENPC, CEP290,
CYP2R1, HLTF, ZNF189, MCM8, SRSF3, CAMK2D, RP11-678L1.1, DONSON, EEF1AKMT3, SAR1A, RP11-798G7.4, ZNF518B, SELENOI, ZNF425, TRMT13, TERF2, ZNF595, NUP155, ANKRD50, STK38L, TTLL13, RABGAP1, RP5-1173I20.1, ZNF800, NECTIN4,
RPS20P15, IKZF2, GCC2, RRAGC, AC004076.7, UBA6, REV3L, PRRC1, SMAD9, WDR35, RMND5A, ZNF322P1, CTD-2540L5.9, ZNF286B, UBLCP1, CDC42BPA, NAA15, ENAH, PPP2R5E, PCM1, SPATS2, RLF, UHRF2, RP1-152L7.5, NBEA
